# GO0048205 copi coating of golgi vesicle

Organism: Homo sapiens
Source: miEAA, miRWalk GO mature

microRNAs (45):
hsa-let-7a-5p, hsa-let-7b-5p, hsa-let-7e-5p, hsa-let-7f-5p, hsa-miR-1-3p, hsa-miR-106b-3p, hsa-miR-10a-5p, hsa-miR-124-3p, hsa-miR-1260b, hsa-miR-1296-5p, hsa-miR-1301-3p, hsa-miR-130b-3p, hsa-miR-130b-5p, hsa-miR-17-5p, hsa-miR-185-5p, hsa-miR-192-5p, hsa-miR-193b-3p, hsa-miR-195-5p, hsa-miR-215-5p, hsa-miR-23b-3p, hsa-miR-26a-5p, hsa-miR-296-3p, hsa-miR-30a-5p, hsa-miR-30b-5p, hsa-miR-30c-5p,
hsa-miR-320b, hsa-miR-324-3p, hsa-miR-324-5p, hsa-miR-335-5p, hsa-miR-345-5p, hsa-miR-361-5p, hsa-miR-421, hsa-miR-423-3p, hsa-miR-423-5p, hsa-miR-484, hsa-miR-615-3p, hsa-miR-652-3p, hsa-miR-7-5p, hsa-miR-744-5p, hsa-miR-877-3p, hsa-miR-92a-3p, hsa-miR-92b-3p, hsa-miR-93-3p, hsa-miR-93-5p, hsa-miR-98-5p
